Set: NON RARE IN EUROPE: Paget disease of bone ORPHA:280110
Species: Homo sapiens
Database: Enrichr library Orphanet Augmented 2021
Set type: genes associated with a disease
Resource: http://www.orphadata.org/

Genes (103):
- CLUH (CLUH binding protein of NUMT mRNA)
- CTSD (cathepsin D)
- ABCD1 (ATP binding cassette subfamily D member 1)
- DNM2 (dynamin 2)
- MAP3K11 (mitogen-activated protein kinase kinase kinase 11)
- ATG2A (autophagy related 2A)
- CANT1 (calcium activated nucleotidase 1)
- SBNO2 (strawberry notch homolog 2)
- PCNX3 (pecanex 3)
- ANXA11 (annexin A11)
- MGAT4B (alpha-1,3-mannosyl-glycoprotein 4-beta-N-acetylglucosaminyltransferase B)
- PLEC (plectin)
- FURIN (furin, paired basic amino acid cleaving enzyme)
- RNPEP (arginyl aminopeptidase)
- AMDHD2 (amidohydrolase domain containing 2)
- DPP9 (dipeptidyl peptidase 9)
- IRAK1 (interleukin 1 receptor associated kinase 1)
- ZDHHC5 (zDHHC palmitoyltransferase 5)
- RHBDF2 (rhomboid 5 homolog 2)
- TBC1D9B (TBC1 domain family member 9B)
- ARRDC1 (arrestin domain containing 1)
- RNPEPL1 (arginyl aminopeptidase like 1)
- ZBTB42 (zinc finger and BTB domain containing 42)
- PRICKLE3 (prickle planar cell polarity protein 3)
- PRKCSH (PRKCSH beta subunit of glucosidase II)
- RAB35 (RAB35, member RAS oncogene family)
- SPNS1 (SPNS lysolipid transporter 1, lysophospholipid)
- ZBTB7B (zinc finger and BTB domain containing 7B)
- TNIP1 (TNFAIP3 interacting protein 1)
- HELZ2 (helicase with zinc finger 2)
- G6PD (glucose-6-phosphate dehydrogenase)
- NFKB2 (nuclear factor kappa B subunit 2)
- GRN (granulin precursor)
- ZC3H12A (zinc finger CCCH-type containing 12A)
- ARHGDIA (Rho GDP dissociation inhibitor alpha)
- CSNK1D (casein kinase 1 delta)
- UNC93B1 (unc-93B1 regulator of TLR signaling)
- EHD4 (EH domain containing 4)
- PGAP6 (post-GPI attachment to proteins 6)
- SLC35C1 (solute carrier family 35 member C1)
- TPRA1 (transmembrane protein adipocyte associated 1)
- OGFR (opioid growth factor receptor)
- NACC1 (nucleus accumbens associated 1)
- ZNF598 (zinc finger protein 598, E3 ubiquitin ligase)
- AGPAT2 (1-acylglycerol-3-phosphate O-acyltransferase 2)
- OSGIN1 (oxidative stress induced growth inhibitor 1)
- ZNF687 (zinc finger protein 687)
- SLC52A2 (solute carrier family 52 member 2)
- CORO1B (coronin 1B)
- POR (cytochrome p450 oxidoreductase)
- UPF1 (UPF1 RNA helicase and ATPase)
- SACK1G (scaffolding CK1 anchoring protein G)
- GAK (cyclin G associated kinase)
- HGS (hepatocyte growth factor-regulated tyrosine kinase substrate)
- RPS6KA4 (ribosomal protein S6 kinase A4)
- NIBAN2 (niban apoptosis regulator 2)
- SQSTM1 (sequestosome 1)
- CHMP1A (charged multivesicular body protein 1A)
- DTX2 (deltex E3 ubiquitin ligase 2)
- SH3GL1 (SH3 domain containing GRB2 like 1, endophilin A2)
- SCAMP2 (secretory carrier membrane protein 2)
- SGSH (N-sulfoglucosamine sulfohydrolase)
- TNFRSF11A (TNF receptor superfamily member 11a)
- VPS37C (VPS37C subunit of ESCRT-I)
- PLEKHN1 (pleckstrin homology domain containing N1)
- PLCB3 (phospholipase C beta 3)
- RAB1B (RAB1B, member RAS oncogene family)
- CAPN15 (calpain 15)
- MAFK (MAF bZIP transcription factor K)
- NCLN (nicalin)
- AP1B1 (adaptor related protein complex 1 subunit beta 1)
- SLC39A1 (solute carrier family 39 member 1)
- FBRS (fibrosin)
- SDF4 (stromal cell derived factor 4)
- ESRRA (estrogen related receptor alpha)
- SLC38A10 (solute carrier family 38 member 10)
- MFSD12 (major facilitator superfamily domain containing 12)
- SPATA2L (spermatogenesis associated 2 like)
- GNB2 (G protein subunit beta 2)
- CC2D1B (coiled-coil and C2 domain containing 1B)
- APH1A (aph-1A gamma-secretase subunit)
- HM13 (histocompatibility minor 13)
- MGAT1 (alpha-1,3-mannosyl-glycoprotein 2-beta-N-acetylglucosaminyltransferase)
- PWWP2B (PWWP domain containing 2B)
- CLCN7 (Cl-/H+ antiporter 7)
- NPLOC4 (NPL4 homolog, ubiquitin recognition factor)
- PAK4 (p21 (RAC1) activated kinase 4)
- PIEZO1 (piezo type mechanosensitive ion channel component 1 (Er blood group))
- LAMP1 (lysosome associated membrane protein 1)
- ACTN4 (actinin alpha 4)
- GRINA (glutamate ionotropic receptor NMDA type subunit associated protein 1)
- QSOX1 (quiescin sulfhydryl oxidase 1)
- LRP10 (LDL receptor related protein 10)
- SLC4A2 (solute carrier family 4 member 2)
- SYNGR2 (synaptogyrin 2)
- ADAM15 (ADAM metallopeptidase domain 15)
- AP5Z1 (adaptor related protein complex 5 subunit zeta 1)
- HS1BP3 (HCLS1 binding protein 3)
- TRIM25 (tripartite motif containing 25)
- SSH3 (slingshot protein phosphatase 3)
- PPP1R37 (protein phosphatase 1 regulatory subunit 37)
- SCYL1 (SCY1 like pseudokinase 1)
- PDXK (pyridoxal kinase)
